Organism: Caenorhabditis elegans
Source: Alliance of Genome Resources disease annotations
Evidence codes: IEA electronic annotation

Associated genes (1):
- wshc-5 (WASH complex subunit strumpellin): implicated via orthology, IEA based on WASHC5 (Hsa)

Disease: Ritscher-Schinzel syndrome 1
A Ritscher-Schinzel syndrome that has material basis in homozygous mutation in the KIAA0196 gene on chromosome 8q24.
Identifier: DOID:0060571
Synonyms: RTSC1
Parent terms: is a autosomal recessive disease; is a Ritscher-Schinzel syndrome
